Organism: Caenorhabditis elegans
Source: WormBase anatomy annotations

Genes expressed here (3):
- elt-6 (Transcription factor elt-6): WBPaper00040986; WBPaper00004833
- egl-18 (Putative transcription factor egl-18): WBPaper00004833
- hlh-2 (Helix-loop-helix protein hlh-2): WBPaper00002826

Genes expressed here: WBPaper00040986 (17):
nhr-49, lin-26, eef-1A.1, zip-8, cdc-5L, ceh-41, ceh-43, dhhc-10, ceh-21, R144.3, fkh-4, sup-37, pal-1, sdz-28, hnd-1, die-1, myrf-2

Structure: MSpppaa
embryonic cell
Identifier: WBbt:0006734
Parent terms: is a embryonic cell
